Gene list: Abnormal Brain Development MP:0000913
Species: Mus musculus
Database: Enrichr library MGI Mammalian Phenotype Level 4 2024
Set type: genes associated with a phenotype
Resource: http://www.informatics.jax.org/

Genes (102):
Apaf1, Apc, Aspm, Bag6, Btaf1, Casp9, Ccdc39, Cdh2, Chd7, Chrd, Col2a1, Commd1, Ctnnal1, Dhcr7, Disp1, Dlc1, Dll1, Dlx5, Dlx6, Drd2, Elp1, Eml1, En1, Fbxw7, Foxc1,
Foxj1, Foxq1, Fuz, Gpt2, Grhl3, Gsx2, Gtf2i, Gtf2ird1, Hes1, Hgs, Hic1, Hira, Hoxa2, Hoxb2, Hsd17b7, Id4, Ift172, Ipmk, Kcna1, Kdm6a, Kitl, Kras, Lama5, Lamc1, Lhx1,
Lmo4, Lmx1b, Lrp8, Magoh, Mapk7, Marcks, Mcph1, Mecp2, Micu1, Mid1, Mlst8, Myt1l, Ncald, Ncoa6, Ndst1, Nodal, Nr6a1, Otx2, Pax2, Pax6, Pcnt, Pdpk1, Pgap1, Phgdh, Piga,
Plp1, Pole3, Pomgnt1, Pten, Rapgef2, Rfx4, Rgma, Rnf111, Slk, Smad5, Sptbn1, Ssbp3, Tcf4, Tcf7l1, Tgif1, Trpm6, Ttbk2, Tubb4a, Tulp3, Ubr5, Uchl5, Vangl2, Vldlr, Wasf1, Wdr4,
Ybx1, Zic2
